VRK2 (VRK serine/threonine kinase 2)
Homo sapiens, KEA3, HIPPIE library

Content: binding partners from HIPPIE

Interacting proteins (42):
- BAX (BCL2 associated X, apoptosis regulator)
- BCL2 (BCL2 apoptosis regulator)
- BCL2L1 (BCL2 like 1)
- CCT2 (chaperonin containing TCP1 subunit 2)
- CCT4 (chaperonin containing TCP1 subunit 4)
- CDC42 (cell division cycle 42)
- COIL (coilin)
- CTDNEP1 (CTD nuclear envelope phosphatase 1)
- ESR2 (estrogen receptor 2)
- EVC2 (EvC ciliary complex subunit 2)
- FAF2 (Fas associated factor family member 2)
- FAM187B (family with sequence similarity 187 member B)
- ILK (integrin linked kinase)
- KSR1 (kinase suppressor of ras 1)
- LAMP1 (lysosome associated membrane protein 1)
- LDHD (lactate dehydrogenase D)
- LMNA (lamin A/C)
- LNX1 (ligand of numb-protein X 1)
- MAP2K1 (mitogen-activated protein kinase kinase 1)
- MAP2K7 (mitogen-activated protein kinase kinase 7)
- MAP3K7 (mitogen-activated protein kinase kinase kinase 7)
- MAPK8 (mitogen-activated protein kinase 8)
- MAPK8IP1 (mitogen-activated protein kinase 8 interacting protein 1)
- MAPK8IP2 (mitogen-activated protein kinase 8 interacting protein 2)
- MKI67 (marker of proliferation Ki-67)
- NFATC2 (nuclear factor of activated T cells 2)
- PLGRKT (plasminogen receptor with a C-terminal lysine)
- RAN (RAN, member RAS oncogene family)
- RBX1 (ring-box 1)
- RNF4 (ring finger protein 4)
- SPINT2 (serine peptidase inhibitor, Kunitz type 2)
- SRPRB (SRP receptor subunit beta)
- TAB1 (TGF-beta activated kinase 1 (MAP3K7) binding protein 1)
- TCP1 (t-complex 1)
- TCTN2 (tectonic family member 2)
- TCTN3 (tectonic family member 3)
- TMEM17 (transmembrane protein 17)
- TMEM216 (transmembrane protein 216)
- TMEM67 (transmembrane protein 67)
- TMPRSS3 (transmembrane serine protease 3)
- TP53 (tumor protein p53)
- ZNRF4 (zinc and ring finger 4)
